Organism: Homo sapiens
Source: DISEASES (Jensen lab), knowledge channel; confidence from 1 to 5

Genes annotated directly: confidence 5, MedlinePlus (8):
- BGN (biglycan)
- COL11A1 (collagen type XI alpha 1 chain)
- COL1A1 (collagen type I alpha 1 chain)
- COL5A1 (collagen type V alpha 1 chain)
- GSTM1 (glutathione S-transferase mu 1)
- IL6R (interleukin 6 receptor)
- SH3TC2 (SH3 domain and tetratricopeptide repeats 2)
- TTR (transthyretin)

Term: carpal tunnel syndrome
A nerve compression syndrome characterized by pressure on the median nerve at the wrist resulting in numbness, tingling, pain, and muscle weakness in the hand and forearm.
Identifier: DOID:12169
Synonyms: carpal tunnel entrapment neuropathy; carpal tunnel median neuropathy; CARPAL TUNNEL SYNDROME, FAMILIAL; Carpal Tunnel Syndromes; Compression Neuropathy, Carpal Tunnel; CTS
Parent terms: is a median neuropathy; is a nerve compression syndrome; is a Cumulative Trauma Disorders
